Organism: Homo sapiens
Source: DGIdb

Targets (44):
- HSPA4 (heat shock protein family A (Hsp70) member 4): NCI
- KCNJ5 (potassium inwardly rectifying channel subfamily J member 5): CGI
- CACNA1I (calcium voltage-gated channel subunit alpha1 I): TEND
- TYMS (thymidylate synthetase): NCI
- PLAU (plasminogen activator, urokinase): NCI
- CACNA1S (calcium voltage-gated channel subunit alpha1 S): blocker; ChEMBL, TEND, TdgClinicalTrial
- NR1H3 (nuclear receptor subfamily 1 group H member 3): PharmGKB
- TPCN2 (two pore segment channel 2): blocker; GuideToPharmacology
- IL1B (interleukin 1 beta): NCI
- NOS1AP (nitric oxide synthase 1 adaptor protein): PharmGKB
- MYC (MYC proto-oncogene, bHLH transcription factor): NCI
- GRK5 (G protein-coupled receptor kinase 5): PharmGKB
- GRK4 (G protein-coupled receptor kinase 4): PharmGKB
- NALCN (sodium leak channel, non-selective): blocker; GuideToPharmacology
- CACNB3 (calcium voltage-gated channel auxiliary subunit beta 3): TEND, TdgClinicalTrial
- CACNA1G (calcium voltage-gated channel subunit alpha1 G): TEND, TTD
- CYP3A4 (cytochrome P450 family 3 subfamily A member 4): inhibitor; DTC, GuideToPharmacology
- KCNMB1 (potassium calcium-activated channel subfamily M regulatory beta subunit 1): PharmGKB
- KCNA10 (potassium voltage-gated channel subfamily A member 10): blocker; GuideToPharmacology
- RECQL (RecQ like helicase): DTC
- TPCN1 (two pore segment channel 1): blocker; GuideToPharmacology
- SLC2A4 (solute carrier family 2 member 4): NCI
- LDLR (low density lipoprotein receptor): NCI
- KCNA4 (potassium voltage-gated channel subfamily A member 4): NCI
- CACNG1 (calcium voltage-gated channel auxiliary subunit gamma 1): TEND
- IL2RA (interleukin 2 receptor subunit alpha): NCI
- GSTP1 (glutathione S-transferase pi 1): NCI
- PLEKHH2 (pleckstrin homology, MyTH4 and FERM domain containing H2): PharmGKB
- KCNH2 (potassium voltage-gated channel subfamily H member 2): DTC
- ABCB1 (ATP binding cassette subfamily B member 1): DTC, NCI
- KCNIP1 (potassium voltage-gated channel interacting protein 1): PharmGKB
- ABCC1 (ATP binding cassette subfamily C member 1 (ABCC1 blood group)): DTC
- CACNA1D (calcium voltage-gated channel subunit alpha1 D): blocker; ChEMBL, TEND, TdgClinicalTrial
- PTPRD (protein tyrosine phosphatase receptor type D): PharmGKB
- CACNA1F (calcium voltage-gated channel subunit alpha1 F): blocker; ChEMBL, TEND, TdgClinicalTrial
- KCNA7 (potassium voltage-gated channel subfamily A member 7): blocker; GuideToPharmacology
- CXCL8 (C-X-C motif chemokine ligand 8): NCI
- CACNB2 (calcium voltage-gated channel auxiliary subunit beta 2): TEND, TdgClinicalTrial
- BAX (BCL2 associated X, apoptosis regulator): NCI
- CACNA1C (calcium voltage-gated channel subunit alpha1 C): blocker; ChEMBL, TEND, TdgClinicalTrial
- CACNB4 (calcium voltage-gated channel auxiliary subunit beta 4): TEND, TdgClinicalTrial
- CACNB1 (calcium voltage-gated channel auxiliary subunit beta 1): TEND, TdgClinicalTrial
- TGFB1 (transforming growth factor beta 1): NCI
- SLC29A4 (solute carrier family 29 member 4): inhibitor; GuideToPharmacology

Compound: VERAPAMIL
